# PD243618

Organism: Homo sapiens
Source: Probes & Drugs

Targets (8):
- FFP: biochemical pActivity 4.85
- APOBEC3G (apolipoprotein B mRNA editing enzyme catalytic subunit 3G): biochemical pActivity 4.43
- ALOX15 (arachidonate 15-lipoxygenase): biochemical pActivity 5.1
- MAPT (microtubule associated protein tau): biochemical pActivity 4.45
- ALDH1A1 (aldehyde dehydrogenase 1 family member A1): biochemical pActivity 4.8
- HPGD (15-hydroxyprostaglandin dehydrogenase): biochemical pActivity 4.85
- KDM4E (lysine demethylase 4E): biochemical pActivity 4.6
- HSD17B10 (hydroxysteroid 17-beta dehydrogenase 10): biochemical pActivity 5.0
